Gene set: Calorimetry, Indirect
Species: Homo sapiens
Database: Enrichr library PhenGenI Association 2021
Set type: genes mapped to variants associated with a trait
Resource: https://www.ncbi.nlm.nih.gov/gap/phegeni

Genes (17):
- CAMK1D (calcium/calmodulin dependent protein kinase ID)
- CDC14C (cell division cycle 14C)
- DCC (DCC netrin 1 receptor)
- INTU (inturned planar cell polarity protein)
- LMTK1 (lemur tail kinase 1)
- LOC642846 (DEAD/H (Asp-Glu-Ala-Asp/His) box polypeptide 11-like)
- MIR99AHG (mir-99a-let-7c cluster host gene)
- NDUFB4 (NADH:ubiquinone oxidoreductase subunit B4)
- RBM48P1 (RNA binding motif protein 48 pseudogene 1)
- RNY4P16 (RNY4 pseudogene 16)
- RPL34P9 (ribosomal protein L34 pseudogene 9)
- RPSAP10 (ribosomal protein SA pseudogene 10)
- SCRN1 (secernin 1)
- TOMM20 (translocase of outer mitochondrial membrane 20)
- UNC13A (unc-13 homolog A)
- VWC2 (von Willebrand factor C domain containing 2)
- WAC-AS1 (WAC antisense RNA 1)
